mmu04540 Gap junction
Mus musculus, miEAA, miRWalk Pathways mature

microRNAs (33):
mmu-miR-223-3p, mmu-miR-19b-3p, mmu-miR-219a-5p, mmu-miR-190a-5p, mmu-miR-124-3p, mmu-miR-30a-5p, mmu-miR-7b-5p, mmu-miR-362-5p, mmu-miR-30e-5p, mmu-mir-137, mmu-miR-150-5p, mmu-miR-425-5p, mmu-miR-301b-3p, mmu-miR-149-5p, mmu-let-7b-5p, mmu-miR-26a-5p, mmu-miR-181a-5p, mmu-miR-451a, mmu-miR-142a-3p, mmu-miR-9-5p, mmu-miR-34b-5p, mmu-miR-340-5p, mmu-miR-297a-5p, mmu-miR-24-3p, mmu-miR-15a-5p,
mmu-miR-31-5p, mmu-miR-324-3p, mmu-miR-17-5p, mmu-miR-206-3p, mmu-miR-1a-3p, mmu-miR-758-3p, mmu-miR-136-5p, mmu-miR-541-5p
